# NONHSAG045252

Organism: Homo sapiens
Source: miEAA, NPInter mature

microRNAs (20):
hsa-miR-106a-3p hsa-miR-106b-3p hsa-miR-20b-3p hsa-miR-302a-3p hsa-miR-302b-3p hsa-miR-302d-3p hsa-miR-302e hsa-miR-372-3p hsa-miR-373-3p hsa-miR-493-5p hsa-miR-519d-3p hsa-miR-520a-5p hsa-miR-520b-3p hsa-miR-520c-3p hsa-miR-520d-5p hsa-miR-520e-3p hsa-miR-520f-3p hsa-miR-526b-3p hsa-miR-582-3p hsa-miR-93-3p
